Organism: Mus musculus
Source: miEAA, TransmiR Transcription factors precursor

microRNAs (26):
- mmu-mir-5103
- mmu-mir-335
- mmu-mir-483
- mmu-mir-682
- mmu-mir-186
- mmu-mir-8106
- mmu-mir-8112
- mmu-mir-1983
- mmu-mir-1970b
- mmu-mir-1981
- mmu-mir-5620
- mmu-mir-6236
- mmu-mir-3099
- mmu-mir-6546
- mmu-mir-6955
- mmu-mir-8105
- mmu-mir-686
- mmu-mir-340
- mmu-mir-8109
- mmu-mir-7218
- mmu-mir-7004
- mmu-mir-760
- mmu-mir-101c
- mmu-mir-8092
- mmu-mir-5621
- mmu-mir-7217

microRNA set: Sumo2
